Regulon: NAC075 binding targets
Species: Arabidopsis thaliana
Database: Plant Cistrome DAP-seq (O'Malley et al. 2016)
Family: NAC
Product: NAC domain containing protein 75
GEO sample: GSM1925563
Assay: DAP-seq on native, methylated leaf genomic DNA
Peaks: 4382
Target rule: peak summit from 1,000 bp upstream to 200 bp downstream of the gene start

Genes with a peak near their start (1364):
AT5G26100, AT2G26440, CDKC;1, AT4G21366, AT3G45220, AT3G05150, AT5G43211, BIR6, AT2G21360, SR30, AT4G16330, EDA24, AT1G65150, UGT76C1, AT3G56360, GRP5, AT3G16880, AT1G62130, AT2G02970, LAX1, AT5G24870, AT1G27700, AT2G32320, AT2G18720, NAC103,
ABCA6, CIPK19, AT3G01513, AT2G18330, AT1G11850, AT5G42850, AT5G55060, AT5G37050, AT5G24000, AT1G33290, AT4G12600, ATL4H, AT2G22650, VSR5, AT4G14720, AT5G41870, AT2G32600, AT2G46170, AT4G31070, AGL105, AT5G08050, SEC, AT1G35350, HMA2, AT1G02570,
AT3G11415, AT3G27640, AT1G49010, AT5G22190, AT4G03290, UBP20, AT3G15860, AT5G56452, AT2G21530, AT1G64020, MS2, AT4G10925, AT5G25475, AT4G39300, CLC-F, U6-29, TPPG, XTR6, AT5G59240, AT1G49210, AT1G49650, AT3G11350, LIN2, AT1G64010, AT3G21600,
AT1G69030, AT4G22380, RPK1, AT2G15325, CKS, AT1G67520, AT2G25605, AT5G05230, NAC053, AT2G34540, NHL25, GSL09, AT1G19370, AT2G05060, AT5G25280, AT3G22720, ALDH3H1, AT1G12790, AT4G34320, AT5G07600, PRN, MIR864, AT5G07135, AT3G59240, AT3G04560,
AT4G34330, PRPL11, AT3G51265, PPR2, DCAF1, AT3G21310, ATPXG2, AT1G64850, AT1G30757, AT3G01450, AT2G30550, CESA5, LHCB5, ABAP1, ATG18B, AT1G05740, BAG2, AT4G24610, AT5G25102, AT4G12290, AT1G20120, AT5G42740, AT3G43430, HB-1, AT1G27890,
AT1G27690, AT3G52110, AT3G56810, AT3G53650, AT5G10620, RGTA2, AT3G44240, AT5G65130, AT1G32570, RLP20, AT2G38580, AT1G14220, GSTZ1, AT1G52450, AT1G63530, AT3G58270, AT3G10060, AT5G26749, AT5G60320, AT4G22592, AT3G58220, AT1G49350, AT3G27770, AT3G58210, AT5G03970,
RPL15, AT5G51110, RanBPM, CYP96A5, AT1G23830, AT4G19360, AT1G22700, AT5G52270, AT1G79620, OTP85, AT3G44810, SIP4, AT4G10420, AT2G44360, AT-HSFA5, DRP4A, AT1G03510, AT3G19615, AT4G36791, AT3G62220, WRKY25, DREB19, AT1G26390, AT5G35640, AT4G30790,
AT5G48690, AT3G54000, AT1G70350, AT3G11600, POLA2, AT5G04980, AT5G43140, AT3G53040, AT2G27630, CPK29, AT5G25320, AT4G39756, SOX, JASON, CRF8, AT1G09176, PEP7, AT1G77930, LHCB3, AT1G16570, AT5G25040, RWA2, ERO2, AT1G05930, AT4G03220,
AT5G28180, IAA18, ECH2, AT5G67340, HDG7, AT5G38850, AT2G37160, RALFL19, AT5G18910, AT4G14305, UBP25, TET14, ATL1F, PLP8, AT1G65560, NRPD7, AT1G32470, AT5G40080, RPS5, AT5G18500, AT1G02670, PROT1, AGL101, AT5G18090, AT1G33530,
TBL43, AT4G01380, AT2G29930, BRCA1, MBF1A, CEN2, AT5G65274, AT1G77932, APG3, BHLH100, AT2G33200, SK21, AT3G19240, ERF8, AT5G19221, AT5G36190, AT3G53400, ARI16, AT5G02140, PAPS3, UBQ12, AT1G19410, ENODL14, RGLG1, EMB2719,
DRL1, WRKY21, MYB77, AT5G09940, PLA2-GAMMA, AT3G45390, AT1G08040, AT5G03110, AT3G19508, AT3G19230, AT3G18680, AT5G01881, CRK13, ZF3, AT2G42485, AT1G23270, ROPGEF5, AT1G16560, AT2G28720, AT4G01230, AT2G01870, PLIM2b, AT4G10820, AT1G62520, AT1G79030,
CYSC1, AT5G54420, AT1G16260, GLB3, AT2G35945, AT5G65740, ATMAK3, AT1G53820, AT4G01180, AT1G72460, AT4G16095, AT1G09150, SIGF, AT5G14990, AT1G28410, AT1G63340, ABO6, AT1G26650, AT1G09400, AT2G26470, BOR5, AT5G47050, AT5G66270, AT4G03030, AT2G42670,
AT4G19820, TIR1, AT5G57610, AT1G10050, AT3G52350, AT5G51180, AT5G01150, AGL97, SLK2, AT5G46460, AT2G01010, AT3G26010, AT2G20720, AT4G11680, AT1G21470, AT3G41761, AT2G18721, AT4G34930, AT5G49110, EXPA6, AT3G60340, AHP2, AT3G22180, AT4G08370, AT3G50990,
AT1G10040, AT3G02125, AT1G23710, AT1G23520, CEP2, SUMO2, MGD1, BON1, SPP1, SMT3, AT2G39855, EFE, AT4G05470, HTA10, ABCG17, AT5G62340, AT4G19370, AT3G46890, AT5G60530, RANGAP1, PP2-B8, LIP2, EXPA12, AT3G57930, SK5,
AT3G08680, LPLAT2, AT1G80620, AT1G75260, AT5G07610, AT4G03200, AT1G79640, AT3G05130, AT5G06350, GAUT2, AT2G19920, XK-2, AT1G65170, AT4G16140, AT1G25480, AT4G23330, EMF1, AT3G11510, AT3G58877, AT5G01790, BZIP49, AT1G13930, AT5G54410, RCI2B, GER1,
AT3G11285, AT3G20200, AT3G19300, AT3G13210, AT2G31335, CRK16, CYP702A3, RLP30, AT4G08730, AT1G52550, AT5G57345, LBD21, EBS3, AT1G63522, AT1G52790, EC1.3, MPPBETA, AT1G79950, GSTF12, AT3G52345, AT5G20060, AT5G60310, AT1G52820, CDC25, PIMT2,
AT5G48710, AT1G54230, AT1G69680, AT5G65750, TTL, cPT9, CLE11, UBP18, CYCP1;1, TCP12, AT2G18193, AT4G30910, BSK8, AT3G50674, HKL1, AT3G44590, AT5G60250, AT2G18900, OBE2, AT4G08740, NRAMP6, ICK1, RAD51, TBL11, AT5G52420,
AT5G63220, AT5G11930, NUDT6, PLL5, AT1G29700, AT5G02460, ANAC087, AT3G15430, AT5G51920, AT3G46920, DRH1, AT1G19470, AT1G29418, TEJ, AT1G49980, AT4G00525, UMAMIT30, KRP6, AT4G09940, AT2G38350, NRPB6B, CUL3B, AT4G31615, AT3G51320, AT1G24140,
REF6, AT2G04380, AT3G60420, WOX10, AT2G16210, AT3G23660, PARP1, AT2G42480, AT4G10320, AT2G21980, KICP-02, XTH17, TGG2, AT1G34420, AT3G60090, AT3G06460, CRK8, AT3G09120, AT1G50680, AT3G13000, FACT, ATPMEPCRC, AT2G44580, AT4G30872, BPS3,
ATTPPA, AKR4C8, AT2G20625, AT2G29780, ELF5A-3, CSY2, AT1G74450, AT5G03810, AT5G38490, AT3G25550, AT4G14530, AT3G57020, AT1G05670, UMAMIT36, AT1G23530, NTMC2T6.2, AT3G11405, AT2G39870, AT1G74448, GLE1, APTX, AOX1C, AT2G44198, AT3G02650, AT4G13320,
MEE4, AT5G25420, AT3G44400, AT1G78140, AT1G29740, VSR3, RKD5, AT2G21510, AT1G58120, ARO3, SVL4, AT1G50690, AT3G46930, AT3G14595, AT4G30310, AT3G55920, AT5G25100, RLP55, AT1G07500, EMB2816, AT5G09430, AT5G52330, AT3G22440, AT5G05750, AT1G23149,
ATMAP65-6, AT4G32130, CSD3, AT4G32820, AT1G09870, AT5G10660, AT2G40590, TIM50, AT5G24040, AT4G09130, AT4G08210, AT4G09300, AT5G42410, AT3G51670, AT3G55710, AT3G49400, AT1G26320, AT5G64541, AT5G38570, AT1G28630, AT5G55950, AT4G37409, AT5G40880, SPK1, AT1G51840,
AT5G59410, AT2G42910, AT5G19850, MC9, AT1G03260, AT3G44755, DYT1, AT3G14710, AT3G58760, TUB4, AT5G60060, MBD4, TK1a, EXLA1, AT1G49110, ACBP2, DAZ2, AT1G58122, PAB1, STP6, AT1G71780, GRH1, CHI, AT3G45460, AT4G26380,
ATLIG4, AT4G04980, WAK2, AT3G56480, AT5G25790, AT5G39380, AT3G16780, SQS2, FZR2, AT3G12420, AT1G30050, AT5G16720, HDA9, ET2, AT5G13470, AT5G35631, AT5G35660, AT5G51590, CKL6, AT4G28430, AT1G78882, AT1G49832, AT1G67190, AT5G55055, AT1G03670,
AT1G78110, MYB64, UTR2, AT1G50080, AT3G15420, AT1G65130, ANX2, PUB15, AT4G02140, AT5G48385, ASML2, PAP1, AT4G39795, AT1G06148, AT1G23570, ANNAT8, AT3G14970, AT2G38570, AT1G15385, CLE18, AT3G46870, AT5G55510, AT3G43431, AT1G13310, AT4G39345,
DG1, TRM82, YKT61, AT4G21300, AT2G01023, AT1G09750, AT1G66180, PLP4, AT2G11778, AT1G19320, AT1G17430, AT4G30830, AT1G31490, AT3G45400, GGPS2, AT2G42247, AT3G07570, AT2G02900, AT3G48020, AT5G60610, KCS17, AT1G04340, PRX52, BGLU46, ABCB3,
FRO8, SPDS3, RTFL10, DIS1, CCP2, AT4G28330, AT3G52700, E13L3, MYB50, AT1G13480, NF-YA6, AT3G56310, NUDT8, TSC10B, RBL4, HA8, TGG1, AT4G12432, AT5G55856, CES101, AT3G53600, EDA8, PUP16, IAA29, AT4G22960,
TOM5, BME3, AT1G53980, MIR399a, AT1G34050, AT2G15640, AT1G75090, AT5G41950, AT1G64800, AT1G54770, PEX7, AT1G29250, AT5G25430, AT2G32130, AT5G24316, MEE26, BON2, AT1G66130, AT3G10320, MEE49, AT4G05260, AT4G20250, AT3G05350, AT3G57850, AT5G03450,
AT5G20870, AT5G25340, AT3G08947, CYP71B23, AT1G72800, AT1G23150, AT5G55350, AT1G09410, AT4G26375, SPPL2, APC7, AT4G14225, SAG101, AT1G21480, TRM9, AT5G07160, AT3G16600, CNGC16, AT2G23830, TRM14, AT4G37420, AT4G17560, AT1G05925, ATL8, AT3G63230,
AT1G35430, ACLB-2, FU, HR2, AT1G51055, AT1G53039, AT4G26055, AT4G03610, AT3G27110, AT4G35263, AT4G21010, AT1G14710, VDD, AT1G34575, AT3G48960, AT3G12190, AT2G42470, AT4G08280, AT1G66110, AT1G29710, AT5G03452, SmD3, ABCF2, AT1G29720, AT3G09160,
AT2G41620, AT1G28690, AT4G36790, ILL5, AT1G04990, AT5G50230, LHT7, AT1G16270, AT3G11380, AT1G76170, MYB120, LBD1, GAD5, AT2G02660, AT3G45440, ARLA1D, AT4G34180, AT3G45730, AT5G58610, AT3G60580, AT4G38560, AT4G20860, AT5G42325, NRPB10, AT5G11850,
HBT, MC5, RS31a, AT1G80140, AATP1, AGL67, AT2G07213, AT3G53320, CRF6, AT2G01920, AT2G42930, AT1G23600, APG10, CLE10, AT1G69485, GXM2, AT1G66810, ATPMEPCRD, SCPL51, FKBP12, MYB59, AT4G09970, AT2G28315, CRF12, AT2G14500,
AT3G63040, AT5G43520, AT2G44930, AT3G51270, AT3G08943, AT3G55940, AT1G74410, AT3G58020, AT2G12646, AT5G67540, AT4G39900, AT2G22660, AT2G33180, AT5G41250, AT4G15770, AT1G44960, ROPGEF10, MIR169h, ROPGEF7, AT1G04650, HOL2, RAC2, ftsh10, SK6, AT5G62200,
CYP96A11, AT1G52780, GRF8, AT4G01535, DUO3, AT2G45460, AT1G24200, NF-YB3, RPA70C, AT4G13680, EC1.2, AT5G37920, CDKB2;1, AT1G09820, AT1G20210, AT2G47560, HD2C, AT1G77940, SKIP3, AT3G24542, AT1G19485, AT1G68200, APK2A, AT1G29290, AT2G21820,
AT1G64330, AT5G53770, AT5G52780, AT1G52315, AT3G17900, DPD1, OLEO4, AT5G25470, RKF2, NAC038, ACX5, AT5G62970, AT3G56760, PP2-B4, AT5G56690, AT4G29680, ckl12, RBL10, AT3G18670, AT3G61320, AT1G32975, AT5G04700, AT1G20800, ARI10, AT5G63690,
AT4G22320, RPS17, AT5G46440, AT4G36560, CAM3, AT3G61035, AT3G05602, AT1G30755, AT1G75860, AT5G64540, AT1G25472, ELF3, SCAMP4, AT1G78890, AT3G57970, AT1G55290, AT1G70550, AT1G64563, UMAMIT7, AT4G18450, AT3G61300, AT5G37420, AT1G64620, LOG5, AT3G22510,
GC4, AT2G46490, XYP1, AT5G17970, AT3G53550, FLS5, AT1G78010, PEX11A, FRD3, LCR38, PP2AA3, AT3G46260, AT5G02960, AT1G63300, AT4G14390, AT1G47495, AT5G44990, AT1G63100, SARA1A, AT5G16420, AT4G14385, AT5G52930, PAP6, BHLH101, NAC042,
AT3G22690, GTE3, AT4G11655, AT3G45740, MAP65-8, AT1G62320, SRO3, U6-26, RPH1, AT1G69090, HDG4, AT3G48210, PTR5, AT2G30270, AT5G14610, AT5G11400, AT1G31390, AT1G03270, CRK6, AT4G04690, AT2G43960, AT1G66660, SCE1, AT1G65140, IQD26,
AT1G32910, CAL, AT1G45688, NFD3, AT5G01070, XIE, PKT4, AT2G35900, RNS1, AT5G57655, AT1G56100, AT4G35030, AT2G47390, AT3G26080, NBP35, AT3G20430, LAP3, TSO2, AT1G61880, AT5G60520, SCPL7, SNL1, YSL2, SAL2, AT5G55150,
BRL3, SNC1, MLP168, ORP3C, AT1G12211, AT4G31170, AT3G20220, AT1G53815, AT3G10986, AT3G03510, AT4G17210, EMB1687, AT2G30505, SDH1-2, ATG18C, AT5G61190, AT5G08400, AT4G32640, MIOX2, LAC12, EIR1, AT3G53010, AT2G21760, AT5G16200, AT4G26350,
ULI3, AT1G23510, DRT112, AT1G61610, AT5G10980, AT2G03380, BCS1, AT2G24550, MOS2, RTL3, TIL, SEN2, UNE14, AT4G35589, AT3G18180, TPPF, AT1G12855, GMD1, AT5G38905, AT5G26114, ZF2, LpxD1, DBR1, AT5G43440, AT1G12938,
MBD9, AT2G23400, AT4G29420, AT2G18190, AT1G28700, AT3G60075, SEC15A, PSD2, CYP88A3, AT3G19620, AT1G61470, AT1G30830, AT4G34780, HEMA3, IDH-IV, AT5G19640, AT5G55830, AT4G28160, AT5G18360, AT5G55460, PUM22, AT1G70030, APX3, AT3G28510, AT1G62820,
ALG3, AT3G27630, sks14, AT3G51325, AT1G77992, BGLU31, AT4G27930, AT1G18910, AT3G45880, RLM1, AT2G36355, TIM13, AT5G37210, AT3G04200, AT4G26370, NAC006, UBC23, CRL, AT1G19310, AGL50, AT3G12545, AT1G55625, AGL99, AT4G15050, TRFL4,
AT3G61310, PRA1.B6, AT4G35025, AT2G40450, AT1G60460, CIPK13, AT2G20805, AT4G24550, XTH18, AT3G54070, AT2G38900, AT1G32920, AT1G73340, AGO3, CYCD3;2, AT4G01533, AT4G38500, AT3G55930, EPR1, AT1G70360, AT4G08640, AT4G03450, AT5G61970, AT3G56510, PUX5,
AT1G70400, AT2G25300, AT3G48450, AT5G49990, AT1G13485, AT3G50710, AT4G30020, AT4G05494, AT3G44006, AT4G18180, AT4G34500, AT1G67856, AT1G17360, TIM17-1, AT1G77570, PPR336, AT1G31550, AT3G46760, KAC2, AT5G67550, AT2G40205, AT4G27050, XTH24, AT2G43860, AT3G13857,
HMGB1, ARCK1, AT5G27945, AT1G26730, GNA1, AT3G28900, AT5G42203, AT3G09130, AT2G02890, AT5G44400, SIGA, AT5G27230, GL2, AT3G48220, NAC083, AT2G30180, AT1G10220, ENO1, AT1G33840, AT2G44940, AT1G55070, PCAP1, ENODL9, AT1G43010, AT5G24010,
CRK36, AT2G29300, AT4G24290, AT1G18960, AT3G50300, BAP2, AT5G48680, WRR4, AT2G43700, ABCG18, AT1G36070, RRP41, BUB3.1, AT4G16050, AT5G44345, EDA18, AT2G36261, CPL5, PSRP5, TBL10, AT5G46970, SBH2, AT3G01313, AT5G22210, AT1G56380,
MIF3, AT1G11362, AT3G41979, FLA17, AT2G21780, XTH16, UGT76D1, CYP86A8, AT5G24879, APY1, BDG1, AT3G18950, AT5G44950, AT4G17780, BLH11, AT1G78150, AT3G06090, AT5G18920, ATU2AF65A, AT1G27990, AT1G68730, SAUR20, IQD30, AT2G18180, XPB1,
AT2G01755, hemf2, AT5G42053, GR1, AT4G04680, AT3G22800, AT4G01260, AT4G38552, AT1G73600, AT1G14310, AT1G33820, TRXF2, TET13, AT1G54220, AT3G10590, AT2G46190, AT1G67855, VFB2, FHY1, AE7, AUR1, LCR32, AT4G15765, SEP2, CCL,
AT1G75870, TTG2, AT1G16680, AT5G17040, AT1G16905, EDA12, SEOR1, AT3G05220, AT5G66815, AT1G51120, AT1G32250, AT1G27050, GSTF4, AT3G18840, AT2G17723, AT4G19500, MNS1, AT3G57940, AT5G24880, AT4G09120, AT5G58300, PAI3, AT1G20015, AT5G25560, PD1,
AT3G59260, AT3G62310, TRFL10, WAKL5, AT3G15040, AT3G24850, ATS1, AT5G46490, PQL3, OHP, AT5G48020, AT3G01316, JAC1, AT2G22420, LOS4, AT4G31360, AT4G23510, AT3G04250, PROPEP5, AT3G59250, LHY, AT5G24080, AT1G03960, WR3, emb1379,
AT3G56350, AT1G76460, AT3G20160, AT2G26850, ASL1, AT1G62680, AT1G24220, AT1G21528, AT2G37150, AT1G49830, AT1G76705, AT1G56085, AT5G53635, AT5G07090, EIL2, UCH1, AT3G63220, AT1G55210, AT3G63290, ABCE3, AT2G34330, PMP22, SDG16, AT2G06908, AT5G33399,
AT5G56400, AT4G15040, AT3G53402, GulLO6, CYP98A3, AT5G59250, AT3G27050, AT1G80380, HAC2, CERK1, SR, AT1G26970, AT4G19440, QWRF9, AT4G12950, AT4G03600, WAK3, MAP1B, AT2G35430, MDAR1, AT1G78840, AT1G78880, GRP2B, AT3G13600, AT4G19420,
AT4G29710, AT1G35420, AT4G14615, AT5G28210, AT3G47540, AT4G14190, AT1G52430, ATCHX5, ARI9, EMB3006, AT4G12590, AT2G25370, AT1G30910, RTFL11, CYP86C2, HIR2, AT1G05990, AT5G45720, AT2G21830, LSF1, AT1G74830, AT1G53550, AT4G21020, AT4G39290, CIPK17,
AT1G26410, AT2G40765, CSLB01, AT4G25180, AT5G45990, DRT101, AT2G29790, AT3G24710, AT2G03490, AT1G77770, AT5G63225, AT1G74360, CYP96A14P, AT3G62850
